Disease: Autoimmune Chronic Hepatitis
Species: Homo sapiens
Database: DisGeNET, curated associations
UMLS: C0241910
Class: Disease or Syndrome

Associated genes (17):
- IL10 (interleukin 10): score 0.37; CTD; 1 papers
- IFNG (interferon gamma): score 0.36; CTD; 1 papers
- IL4 (interleukin 4): score 0.35; CTD; 1 papers
- IL2 (interleukin 2): score 0.34; CTD; 1 papers
- IL6 (interleukin 6): score 0.33; CTD; 1 papers
- IL5 (interleukin 5): score 0.32; CTD; 1 papers
- IL13 (interleukin 13): score 0.31; CTD; 1 papers
- TGFB1 (transforming growth factor beta 1): score 0.31; CTD; 1 papers
- IL22 (interleukin 22): score 0.31; CTD; 1 papers
- ALDOB (aldolase, fructose-bisphosphate B): score 0.30; CTD; 1 papers
- C1S (complement C1s): score 0.30; CTD; 1 papers
- CXCL1 (C-X-C motif chemokine ligand 1): score 0.30; CTD; 1 papers
- IL9 (interleukin 9): score 0.30; CTD; 1 papers
- IL18 (interleukin 18): score 0.30; CTD; 1 papers
- LEP (leptin): score 0.30; CTD; 1 papers
- CCL2 (C-C motif chemokine ligand 2): score 0.30; CTD; 1 papers
- CCL5 (C-C motif chemokine ligand 5): score 0.30; CTD; 1 papers
